Module: M13.26 Oxidative stress
Species: Homo sapiens
Database: BloodGen3 blood transcription modules
Module aggregate: A37
Method: co-expression across 16 blood transcriptome conditions

Genes (40):
STOM FOXO4 HDGF NPRL3 RNF14 MKRN1 C9orf78 UBALD1 PSMF1 R3HDM4 GPX1 PINK1 MAF1 LYL1 PNP PNPLA2 CNPPD1 STK33 H1-0 CENPV ATP6V0C AP2A1 PIM1 TFDP2 TERF2IP
GABARAPL2 SVBP BMP2K NINJ2 ELOF1 RFESD XPO7 YPEL3 FURIN GCLC SYT15 CREG1 EIF2AK1 RNF123 ISCA1
